endomembrane system organization
Sus scrofa, Gene Ontology annotations

A process that is carried out at the cellular level which results in the assembly, arrangement of constituent parts, or disassembly of the endomembrane system.

Identifier: GO:0010256
Synonyms: endomembrane organization; endomembrane system organisation
Parent terms: is a cellular component organization
Child terms with annotated genes: nuclear envelope organization (30); plasma membrane organization (83); endoplasmic reticulum organization (57); Golgi organization (85); endosome organization (36); secretory granule organization (28); synaptic vesicle membrane organization (11)
Aspect: biological process
Further genes annotated only to more specific terms: 307
Evidence codes: IEA electronic annotation

Genes annotated directly: involved in, IEA (4):
SEC23IP, ARFGEF1, ARFGEF2, HOOK2
